Set: GOBP_EMBRYONIC_PLACENTA_MORPHOGENESIS
Species: Homo sapiens
Database: MSigDB 2026.2.Hs, GO biological process
Description: embryonic placenta morphogenesis
Exact source: GO:0060669

Members (6):
BMP5, BMP7, FGFR2, IGF2, WNT7B, ZNF568
